Gene list: TG(18:1(9Z)/20:2n6/18:3(6Z,9Z,12Z))
Species: Homo sapiens
Database: Harmonizome dataset HMDB Metabolites of Enzymes
Link: http://www.hmdb.ca/metabolites/HMDB50047
Set type: metabolite
Association: protein-metabolite associations by manual literature curation
Measurement: association by literature curation

Genes (34):
APOA1, APOA4, APOA5, APOB, APOC3, APOE, CD36, CEL, CES1, CETP, CPT1A, CPT1B, CPT2, DGAT1, DGAT2, LIPA, LIPC, LIPE, LIPF, LIPG, LPL, MGLL, MOGAT1, MOGAT2, MOGAT3,
MTTP, P4HB, PLB1, PNLIP, PNLIPRP1, PNLIPRP2, PNPLA3, PNPLA4, SLC27A1
